Organism: Homo sapiens
Source: miEAA, miRTarBase mature

microRNAs (14):
hsa-miR-6747-3p, hsa-miR-498-5p, hsa-miR-1915-3p, hsa-miR-6836-3p, hsa-miR-4279, hsa-miR-6727-3p, hsa-miR-6840-3p, hsa-miR-6829-3p, hsa-miR-4726-3p, hsa-miR-6791-3p, hsa-miR-6778-3p, hsa-miR-6764-5p, hsa-miR-4722-3p, hsa-miR-1976

microRNA set: CNNM1
